Organism: Homo sapiens
Source: Harmonizome dataset GO Biological Process Annotations 2015
Set type: biological process

Genes (593):
ABI1, ACADVL, ACD, ACE, ACSL1, ACVR2B, ADAM17, ADAM8, ADAM9, ADCY1, ADCY2, ADCY3, ADCY4, ADCY5, ADCY6, ADCY7, ADCY8, ADCY9, ADCYAP1, ADD1, ADIPOQ, ADORA1, ADORA2B, ADRA2A, ADRA2B,
ADRA2C, ADRB2, AFAP1L2, AGT, AJUBA, AKT1, ALK, ALS2, AMBRA1, ANAPC1, ANAPC10, ANAPC11, ANAPC2, ANAPC4, ANAPC5, ANAPC7, ANG, ANGPT1, ANGPT4, APOA1, ARFGAP1, ARRDC3, ARRDC4, ASNS, ATF3,
ATF4, ATF6, ATP2B4, ATP6V0D1, AVPI1, AXIN1, BAD, BAK1, BAX, BIRC7, BMP2, BMP4, BRAF, BTRC, C1GALT1C1, C1QTNF2, C5, C5AR1, CAB39, CACUL1, CALCA, CALR, CAMK1, CARD10, CARD14,
CARTPT, CCDC88A, CCL19, CCL2, CCL21, CCL5, CCN1, CCNB1, CCND1, CCND2, CCND3, CCNQ, CCNY, CCR7, CD24, CD4, CD40, CD74, CD81, CDC14B, CDC16, CDC20, CDC23, CDC25B, CDC26,
CDC27, CDC42, CDK1, CDK5, CDK5R1, CDK5R2, CDKN1A, CEMIP, CENPE, CHI3L1, CHRNA3, CIB1, CIMAP3, CLSPN, CLU, COPS8, CRIPTO, CRK, CRKL, CSF1, CSF1R, CSK, CSPG4, CTDSP2, CUL1,
CUL7, CXCL8, CXCR4, CXXC1, DAB1, DAB2, DAB2IP, DAXX, DBF4B, DBNL, DCTN1, DDIT3, DDR2, DDX11, DIRAS1, DIRAS2, DLG1, DNAJB11, DNAJB9, DNAJC3, DOK7, DRD2, DRD4, DSTYK, DUSP12,
DUSP19, DVL2, DVL3, DYNAP, ECT2, EDEM1, EDN1, EDN3, EEF1A2, EFNA1, EGF, EGFR, EIF2AK2, EIF2AK3, EIF2S1, ELANE, EMP2, EPGN, EPHA4, EPHA8, EPM2AIP1, EPO, ERBB2, ERBB3, ERCC6,
EREG, ERN1, ERP29, EXTL3, EZH2, F2R, FBXO5, FBXW7, FCER1A, FGF1, FGF10, FGF13, FGF18, FGF2, FGFR1, FGFR3, FGR, FKBP14, FLT1, FLT3, FPR1, FRS2, FTMT, FXN, FZD10,
FZD4, FZD5, FZD8, FZR1, GAB1, GADD45A, GADD45B, GADD45G, GAS6, GCG, GCKR, GFPT1, GH1, GHR, GHRL, GNAI2, GNG3, GOSR2, GPRC5B, GREM1, GRHL2, GRM1, GRM4, GRM5, GSK3A,
HACD3, HDGF, HERPUD1, HGF, HRAS, HSP90AB1, HSP90B1, HSPA2, HSPA5, HTR2A, HTR2B, HYOU1, IGF2, IGFBP1, IKBKG, IL1B, IL1RN, ILK, INS, INSR, IQGAP1, IQGAP3, IRAK1, IRAK2, IRS1,
ITGA1, ITGB1BP1, ITGB3, JAK2, JTB, KDELR3, KIDINS220, KIF14, KISS1R, KIT, KITLG, KLF4, KLHDC3, KRAS, LAMTOR2, LAT, LCP2, LMNA, LPAR1, LPAR2, LPAR3, LRP8, LRRK2, LTF, LYN,
MADD, MAGEC2, MAGED1, MAGI3, MALT1, MAP2K1, MAP2K2, MAP2K3, MAP2K4, MAP2K5, MAP2K6, MAP2K7, MAP3K1, MAP3K10, MAP3K11, MAP3K12, MAP3K13, MAP3K14, MAP3K15, MAP3K19, MAP3K2, MAP3K20, MAP3K21, MAP3K3, MAP3K4,
MAP3K5, MAP3K6, MAP3K7, MAP3K8, MAP3K9, MAP4K1, MAP4K2, MAP4K5, MAPK1, MAPK10, MAPK11, MAPK14, MAPK3, MAPK8IP3, MAPKAPK2, MAPKAPK3, MAPKAPK5, MAPRE3, MARK2, MAS1, MBTPS1, MBTPS2, MDFI, MDFIC, MEF2C,
MET, MIF, MMD, MMD2, MOS, MRE11, MST1R, MT3, MUC20, MUL1, MYDGF, NBN, NCKAP1L, NEK1, NEK10, NEURL1, NGF, NKX3-1, NOD1, NOD2, NOX4, NRAS, NRG1, NRG3, NRK,
NTF3, NTRK1, NTRK3, P2RX7, PAK1, PAK2, PAK3, PARK7, PARM1, PARP16, PDCD10, PDE5A, PDE6G, PDE6H, PDGFA, PDGFB, PDGFC, PDGFRA, PDGFRB, PDIA5, PDIA6, PDPK1, PFKFB1, PFKFB2, PIK3CA,
PIK3CB, PIK3CG, PIK3R5, PIK3R6, PILRB, PIN1, PINK1, PKD1, PKD2, PKN1, PLA2G1B, PLCE1, PLCG1, PLK1, POT1, PPP1R3G, PPP2CA, PPP2R3C, PPP2R5B, PREB, PRKAA1, PRKACA, PRKACB, PRKACG, PRKAG1,
PRKAG2, PRKAR1A, PRKAR1B, PRKAR2A, PRKAR2B, PRKCZ, PRLR, PROK1, PROK2, PROX1, PSEN1, PSMA1, PSMA2, PSMA3, PSMA4, PSMA5, PSMA6, PSMA7, PSMA8, PSMB1, PSMB10, PSMB11, PSMB2, PSMB3, PSMB4,
PSMB5, PSMB6, PSMB7, PSMB8, PSMB9, PSMC1, PSMC2, PSMC3, PSMC4, PSMC5, PSMC6, PSMD1, PSMD10, PSMD11, PSMD12, PSMD13, PSMD14, PSMD2, PSMD3, PSMD4, PSMD5, PSMD6, PSMD7, PSMD8, PSMD9,
PSME1, PSME2, PSME3, PSME4, PSMF1, PSRC1, PTEN, PTK2, PTK2B, PTPN1, PTPN11, PTPRC, PXN, RAC1, RAD50, RAF1, RALB, RAP1A, RAPGEF1, RAPGEF2, RASGRP1, RELN, RGCC, RIPK1, RIPK2,
RIPK3, RPS2, RPS27A, RPTOR, S100A12, S1PR2, SAA1, SASH1, SBK2, SDC4, SEC31A, SERINC1, SERINC2, SERINC5, SERP1, SHC1, SHC2, SIRT1, SKP1, SLC11A1, SLC27A1, SNCA, SNX9, SOD1, SORL1,
SPAG9, SPDYA, SPRY2, SRC, SRCIN1, SRPRA, SRPRB, SSR1, STIL, STK11, STK3, STK4, STRADA, STRADB, STUB1, SYK, SYVN1, TAB1, TAB2, TAB3, TAOK1, TAOK2, TAOK3, TATDN2, TEK,
TENM1, TGFA, TGFB1, TGFB2, TGFB3, TGFBR1, TGFBR2, THBS1, TLN1, TLR3, TLR4, TLR6, TLR9, TNF, TNFRSF10A, TNFRSF10B, TNFRSF11A, TNFSF11, TNFSF15, TNIK, TOM1L1, TOPORS, TP73, TPD52L1, TPP1,
TPX2, TRAF2, TRAF4, TRAF6, TRAF7, TRIB3, TSPYL2, TXN, UBA52, UBB, UBC, UBE2C, UBE2D1, UBE2E1, UBE2I, UBE2L3, UBE2N, UBE2S, UCN, UNC119, VANGL2, VAPB, VAV2, VAV3, VEGFA,
VLDLR, WFS1, WIPI1, WNT11, WNT3A, WNT5A, WNT7B, WRAP53, XBP1, YIF1A, YWHAB, ZBTB17, ZEB2, ZFP91, ZNF16, ZNF622, ZP3, ZP4

Set: positive regulation of transferase activity
Any process that activates or increases the frequency, rate or extent of transferase activity, the catalysis of the transfer of a group, e.g. a methyl group, glycosyl group, acyl group, phosphorus-containing, or other groups, from a donor compound to an acceptor. (Gene Ontology, GO_0051347)
Link: http://amigo.geneontology.org/amigo/term/GO:0051347
